microRNA set: mir-465
Species: Rattus norvegicus
Database: miEAA, miRBase Family precursor

microRNAs (1):
- rno-mir-465
